TRABD (Homo sapiens): relations recorded in curated interaction databases

TRABD interacts with ABHD14A (BioGRID) [PMID 33961781]; ADCK1 (IntAct/BioGRID) [PMID 32707033]; ADCK2 (IntAct/BioGRID) [PMID 32707033]; AKAP1 (BioGRID) [PMID 32877691, 33961781, 34079125]; AKR7A3 (BioGRID) [PMID 33961781]; ASB14 (BioGRID) [PMID 33961781]; ATP12A (IntAct/BioGRID) [PMID 26186194, 28514442, 33961781]; ATP2B2 (IntAct/BioGRID) [PMID 26186194, 28514442, 33961781]; BCKDK (IntAct/BioGRID) [PMID 32707033]; BECN1 (IntAct/BioGRID) [PMID 20562859]; BRD1 (BioGRID) [PMID 31753913]; CCNF (BioGRID) [PMID 36114006]; CDC42 (BioGRID) [PMID 31871319]; CDK20 (IntAct/BioGRID) [PMID 32707033]; CFTR (IntAct) [PMID 36012204]; CIAO2A (BioGRID) [PMID 33961781]; CLEC16A (BioGRID) [PMID 36538041]; COQ8A (IntAct/BioGRID) [PMID 32707033]; COQ8B (IntAct/BioGRID) [PMID 32707033]; CUL3 (BioGRID) [PMID 35563538]; D2HGDH (BioGRID) [PMID 33961781]; DNAH12 (BioGRID) [PMID 33961781]; DNAJC11 (IntAct/BioGRID) [PMID 26186194, 28514442, 33961781]; DNAJC5B (BioGRID) [PMID 33957083]; EGLN3 (BioGRID) [PMID 26972000].
TRABD interacts with EXD2 (BioGRID) [PMID 32877691]; FBXL4 (BioGRID) [PMID 32877691]; FCN1 (IntAct/BioGRID) [PMID 28514442, 33961781]; FIS1 (BioGRID) [PMID 32877691]; GRK6 (IntAct/BioGRID) [PMID 32707033]; HAX1 (BioGRID) [PMID 32877691]; HGSNAT (BioGRID) [PMID 24981860]; HIPK4 (IntAct/BioGRID) [PMID 23602568]; HSCB (IntAct/BioGRID) [PMID 28380382]; HSDL1 (IntAct/BioGRID) [PMID 26186194, 28514442]; HSP90AA4P (IntAct) [PMID 28514442]; HSPA2 (BioGRID) [PMID 33961781]; HSPA6 (BioGRID) [PMID 33961781]; HSPA8 (BioGRID) [PMID 33961781]; ILK (IntAct/BioGRID) [PMID 23455922]; JMJD4 (IntAct/BioGRID) [PMID 24981860]; LAMTOR1 (BioGRID) [PMID 34079125]; LMBR1L (BioGRID) [PMID 31073040]; MAP1B (BioGRID) [PMID 35777956]; MAP2K7 (IntAct/BioGRID) [PMID 32707033]; MARCHF5 (BioGRID) [PMID 32877691]; MAVS (BioGRID) [PMID 32877691]; MEI1 (BioGRID) [PMID 33961781]; MTCH1 (BioGRID) [PMID 32877691]; MTCH2 (BioGRID) [PMID 32877691].
TRABD interacts with MTX2 (BioGRID) [PMID 32877691]; NME2 (IntAct/BioGRID) [PMID 26186194, 28514442, 33961781]; NRAS (IntAct) [PMID 34591642]; NT5DC1 (BioGRID) [PMID 33961781]; OCIAD1 (BioGRID) [PMID 32877691]; OPA1 (BioGRID) [PMID 32877691]; PHB1 (BioGRID) [PMID 27025967]; PHKA1 (BioGRID) [PMID 26186194, 28514442, 33961781]; PKN3 (IntAct/BioGRID) [PMID 32707033]; PLD6 (BioGRID) [PMID 35007762]; PLEKHA4 (BioGRID) [PMID 31091453]; PON2 (BioGRID) [PMID 33961781]; PPTC7 (BioGRID) [PMID 33961781]; RAB7A (BioGRID) [PMID 34432599]; RAC1 (BioGRID) [PMID 31871319]; RHOA (BioGRID) [PMID 31871319]; RHOB (BioGRID) [PMID 31871319]; RHOF (BioGRID) [PMID 31871319]; RHOT2 (BioGRID) [PMID 32877691]; RND3 (BioGRID) [PMID 31871319]; RNF40 (BioGRID) [PMID 26186194]; SAMM50 (BioGRID) [PMID 32877691]; SLC1A5 (BioGRID) [PMID 24981860]; SLC25A12 (BioGRID) [PMID 32877691]; SLC25A46 (BioGRID) [PMID 32877691].
TRABD interacts with SLC25A51 (BioGRID) [PMID 32877691]; STK32C (IntAct/BioGRID) [PMID 32707033]; TIPARP (BioGRID) [PMID 35439318]; TMPRSS5 (BioGRID) [PMID 33961781]; TOMM40 (BioGRID) [PMID 26186194, 33961781]; TPTE (IntAct/BioGRID) [PMID 28330616]; TRAK1 (BioGRID) [PMID 33961781]; TRIM67 (BioGRID) [PMID 36215168]; TSSK6 (IntAct/BioGRID) [PMID 32707033]; UBC (BioGRID) [PMID 16196087]; UHMK1 (IntAct/BioGRID) [PMID 32707033]; UQCRQ (BioGRID) [PMID 26186194].